MP_LARGE_LYMPHOID_ORGANS
Mus musculus, MSigDB 2026.2.Mm, Mammalian Phenotype Ontology

increased size of lymphatic tissues

Exact source: MP:0002220

Members (34):
Elf4, Ung, Fas, Pten, Clspn, Ryr2, Ppp5c, Stard13, Foxo3, Cdkn2c, Pik3cd, Fen1, Fasl, Il2ra, Rc3h1, Cdkn2b, Trex1, Il12rb2, Csf2, Tbk1, Ppm1d, Sharpin, Peli1, Chd2, Ptprcap,
Nfkb1, Mtus1, Hmga1, Otud7b, Tinf2, Tom1l2, Traf3ip2, Kmt2a, Tcim
